Organism: Homo sapiens
Source: Enrichr library BioPlex 2017
Set type: proteins that physically interact with the named protein or belong to its complex
Resource: http://bioplex.hms.harvard.edu/

Genes (25):
- APLNR (apelin receptor)
- BSG (basigin (Ok blood group))
- CD274 (CD274 molecule)
- CD70 (CD70 molecule)
- CDHR5 (cadherin related family member 5)
- CHRM4 (cholinergic receptor muscarinic 4)
- DLK2 (delta like non-canonical Notch ligand 2)
- EDNRB (endothelin receptor type B)
- FZD10 (frizzled class receptor 10)
- HTR2C (5-hydroxytryptamine receptor 2C)
- LYPD3 (LY6/PLAUR domain containing 3)
- MAS1 (MAS1 proto-oncogene, G protein-coupled receptor)
- NT5E (5'-nucleotidase ecto)
- OPRM1 (opioid receptor mu 1)
- PACC1 (proton activated chloride channel 1)
- PDCD1 (programmed cell death 1)
- RP2 (RP2 activator of ARL3 GTPase)
- SCARA3 (scavenger receptor class A member 3)
- SCN2B (sodium voltage-gated channel beta subunit 2)
- SLC39A9 (solute carrier family 39 member 9)
- TMEM108 (transmembrane protein 108)
- VASN (vasorin)
- VIPR2 (vasoactive intestinal peptide receptor 2)
- VSIG1 (V-set and immunoglobulin domain containing 1)
- VSIG2 (V-set and immunoglobulin domain containing 2)

Set: XPO7
